Organism: Homo sapiens
Source: miEAA, NPInter mature

microRNAs (7):
hsa-miR-212-5p, hsa-miR-376b-3p, hsa-miR-487a-3p, hsa-miR-539-3p, hsa-miR-154-3p, hsa-miR-485-3p, hsa-miR-132-3p

microRNA set: ATXN8OS
